KARPAS620
Homo sapiens, Harmonizome dataset CCLE Cell Line Gene Mutation Profiles

cell line derived from haematopoietic_and_lymphoid_tissue (Cancer Cell Line Encyclopedia)

Set type: cell line
Association: gene-cell line associations by mutation of gene in cell line
Measurement: gene mutation by hybrid capture sequencing

Genes (67):
- ERCC3 (ERCC excision repair 3, TFIIH core complex helicase subunit)
- IRS1 (insulin receptor substrate 1)
- ETV1 (ETS variant transcription factor 1)
- TP63 (tumor protein p63)
- CDC5L (cell division cycle 5 like)
- ADGRG4 (adhesion G protein-coupled receptor G4)
- CREB3L2 (cAMP responsive element binding protein 3 like 2)
- TP53BP1 (tumor protein p53 binding protein 1)
- AXL (AXL receptor tyrosine kinase)
- NR1H2 (nuclear receptor subfamily 1 group H member 2)
- CAMK2A (calcium/calmodulin dependent protein kinase II alpha)
- ILK (integrin linked kinase)
- VEGFC (vascular endothelial growth factor C)
- TRRAP (transformation/transcription domain associated protein)
- PTPRU (protein tyrosine phosphatase receptor type U)
- COL3A1 (collagen type III alpha 1 chain)
- RECQL4 (RecQ like helicase 4)
- FN1 (fibronectin 1)
- PIK3C2G (phosphatidylinositol-4-phosphate 3-kinase catalytic subunit type 2 gamma)
- TTN (titin)
- MAPKBP1 (mitogen-activated protein kinase binding protein 1)
- KRAS (KRas proto-oncogene, GTPase)
- COQ8A (coenzyme Q8A)
- MECOM (MDS1 and EVI1 complex locus)
- PRKDC (protein kinase, DNA-activated, catalytic subunit)
- MAP3K14 (mitogen-activated protein kinase kinase kinase 14)
- PDE4DIP (phosphodiesterase 4D interacting protein)
- WNK4 (WNK lysine deficient protein kinase 4)
- NPAT (nuclear protein, coactivator of histone transcription)
- ARID1A (AT-rich interaction domain 1A)
- NPR1 (natriuretic peptide receptor 1)
- BCR (BCR activator of RhoGEF and GTPase)
- FLT4 (fms related receptor tyrosine kinase 4)
- EP300 (EP300 lysine acetyltransferase)
- FSCB (fibrous sheath CABYR binding protein)
- ITPR2 (inositol 1,4,5-trisphosphate receptor type 2)
- BIRC6 (baculoviral IAP repeat containing 6)
- PNCK (pregnancy up-regulated nonubiquitous CaM kinase)
- GUCY2C (guanylate cyclase 2C)
- MARK1 (microtubule affinity regulating kinase 1)
- MAML3 (mastermind like transcriptional coactivator 3)
- TAF1L (TATA-box binding protein associated factor 1 like)
- NCAM1 (neural cell adhesion molecule 1)
- NCOA1 (nuclear receptor coactivator 1)
- GRIA3 (glutamate ionotropic receptor AMPA type subunit 3)
- TP53 (tumor protein p53)
- PAX3 (paired box 3)
- AKAP12 (A-kinase anchoring protein 12)
- CXCL12 (C-X-C motif chemokine ligand 12)
- ALPK1 (alpha kinase 1)
- ASTN1 (astrotactin 1)
- NEK3 (NIMA related kinase 3)
- FGFR3 (fibroblast growth factor receptor 3)
- CLTCL1 (clathrin heavy chain like 1)
- KLK7 (kallikrein related peptidase 7)
- ADAM28 (ADAM metallopeptidase domain 28)
- ABCA3 (ATP binding cassette subfamily A member 3)
- FLI1 (Fli-1 proto-oncogene, ETS transcription factor)
- MAP3K1 (mitogen-activated protein kinase kinase kinase 1)
- EPHA6 (EPH receptor A6)
- ACACA (acetyl-CoA carboxylase alpha)
- ADAM17 (ADAM metallopeptidase domain 17)
- PICALM (phosphatidylinositol binding clathrin assembly protein)
- HNF1A (HNF1 homeobox A)
- STK31 (serine/threonine kinase 31)
- RPS6KA5 (ribosomal protein S6 kinase A5)
- FBN1 (fibrillin 1)
